# negative regulation of Lewy body formation

Organism: Bos taurus
Source: Gene Ontology annotations
Aspect: biological process
Evidence codes: ISS sequence or structural similarity

Any process that stops, prevents or reduces the frequency, rate or extent of Lewy body formation.

Genes annotated directly (1):
- IFNB1 (interferon, beta 1, fibroblast): involved in, ISS

Identifier: GO:0140123
Parent terms: is a negative regulation of inclusion body assembly; is a regulation of Lewy body formation
Regulates: negatively regulates Lewy body formation
